microRNA set: GO0051260 protein homooligomerization
Species: Homo sapiens
Database: miEAA, miRWalk GO mature

microRNAs (114):
hsa-let-7a-5p, hsa-let-7b-5p, hsa-let-7d-5p, hsa-let-7e-5p, hsa-let-7f-5p, hsa-miR-1-3p, hsa-miR-100-5p, hsa-miR-101-3p, hsa-miR-103a-3p, hsa-miR-106a-5p, hsa-miR-106b-5p, hsa-miR-10a-5p, hsa-miR-122-5p, hsa-miR-1226-3p, hsa-miR-1229-3p, hsa-miR-124-3p, hsa-miR-125a-5p, hsa-miR-125b-5p, hsa-miR-126-3p, hsa-miR-1260b, hsa-miR-128-3p, hsa-miR-1296-5p, hsa-miR-1301-3p, hsa-miR-130b-3p, hsa-miR-132-3p,
hsa-miR-138-5p, hsa-miR-142-3p, hsa-miR-146a-5p, hsa-miR-148a-3p, hsa-miR-148b-3p, hsa-miR-149-5p, hsa-miR-155-5p, hsa-miR-16-5p, hsa-miR-17-3p, hsa-miR-17-5p, hsa-miR-181a-5p, hsa-miR-181b-5p, hsa-miR-183-5p, hsa-miR-185-5p, hsa-miR-186-5p, hsa-miR-188-3p, hsa-miR-18a-3p, hsa-miR-18a-5p, hsa-miR-192-5p, hsa-miR-193b-3p, hsa-miR-196a-5p, hsa-miR-197-3p, hsa-miR-199a-5p, hsa-miR-19b-3p, hsa-miR-20a-3p,
hsa-miR-20a-5p, hsa-miR-21-5p, hsa-miR-215-5p, hsa-miR-218-5p, hsa-miR-22-3p, hsa-miR-221-3p, hsa-miR-222-3p, hsa-miR-23b-3p, hsa-miR-25-3p, hsa-miR-26a-5p, hsa-miR-26b-5p, hsa-miR-27a-3p, hsa-miR-296-3p, hsa-miR-296-5p, hsa-miR-29c-3p, hsa-miR-30a-5p, hsa-miR-30b-5p, hsa-miR-30c-5p, hsa-miR-30d-5p, hsa-miR-32-5p, hsa-miR-320a-3p, hsa-miR-320c, hsa-miR-324-3p, hsa-miR-324-5p, hsa-miR-330-5p,
hsa-miR-331-3p, hsa-miR-335-5p, hsa-miR-339-5p, hsa-miR-33a-5p, hsa-miR-340-5p, hsa-miR-342-3p, hsa-miR-346, hsa-miR-34a-5p, hsa-miR-34b-5p, hsa-miR-34c-5p, hsa-miR-361-3p, hsa-miR-361-5p, hsa-miR-365a-3p, hsa-miR-370-3p, hsa-miR-373-3p, hsa-miR-375-3p, hsa-miR-423-3p, hsa-miR-423-5p, hsa-miR-449c-5p, hsa-miR-454-3p, hsa-miR-484, hsa-miR-491-5p, hsa-miR-504-5p, hsa-miR-548b-3p, hsa-miR-590-3p,
hsa-miR-615-3p, hsa-miR-7-5p, hsa-miR-744-5p, hsa-miR-769-3p, hsa-miR-877-3p, hsa-miR-877-5p, hsa-miR-9-5p, hsa-miR-92a-1-5p, hsa-miR-92a-3p, hsa-miR-92b-3p, hsa-miR-93-5p, hsa-miR-935, hsa-miR-96-5p, hsa-miR-98-5p
